Disease: xeroderma pigmentosum group C
Species: Saccharomyces cerevisiae S288C
Database: Alliance of Genome Resources disease annotations
Description: A xeroderma pigmentosum characterized by increased propensity to develop malignant melanoma that has material basis in mutation in the XPC gene on chromosome 3p25.
Identifier: DOID:0110844
Synonyms: Xeroderma Pigmentosum, Complementation Group C; xeroderma pigmentosum III; XP3; XPC; XPCC; XP group C
Parent terms: is a xeroderma pigmentosum
Evidence codes: IEA electronic annotation

Associated genes (1):
- RAD4 (Rad4p): implicated via orthology, IEA based on XPC (Hsa), Xpc (Mmu)
